microRNA set: GO0048406 nerve growth factor binding
Species: Homo sapiens
Database: miEAA, miRWalk GO mature

microRNAs (12):
hsa-miR-454-3p hsa-miR-200c-3p hsa-miR-615-3p hsa-miR-34a-5p hsa-miR-16-5p hsa-miR-484 hsa-miR-24-3p hsa-miR-335-5p hsa-miR-125b-5p hsa-miR-21-5p hsa-miR-103a-3p hsa-miR-222-3p
